GO term: natural killer cell degranulation
Species: Homo sapiens
Database: Gene Ontology annotations
Description: The regulated exocytosis of secretory granules containing preformed mediators such as perforin and granzymes by a natural killer cell.
Identifier: GO:0043320
Synonyms: natural killer cell granule exocytosis; NK cell degranulation; NK cell granule exocytosis
Parent terms: is a leukocyte degranulation; part of natural killer cell activation involved in immune response; part of natural killer cell mediated cytotoxicity
Aspect: biological process
Evidence codes: IDA direct assay; IMP mutant phenotype; ISS sequence or structural similarity; TAS traceable author statement

Genes annotated directly (5):
- CORO1A (coronin 1A): involved in, IMP PMID:24760828
- FCGR3A (Fc gamma receptor IIIa): involved in, IDA PMID:25786175; IDA PMID:28652325
- KLRF2 (killer cell lectin like receptor F2): involved in, TAS PMID:20194751
- NKG7 (natural killer cell granule protein 7): involved in, ISS
- VAMP7 (vesicle associated membrane protein 7): involved in, IMP PMID:18042464

Shown not to apply (1):
- VAMP2 (vesicle associated membrane protein 2): involved in, IMP PMID:18042464
